Organism: Mus musculus
Source: Mouse Genome Informatics, Mammalian Phenotype annotations of single-gene genotypes

Genes whose perturbation gives this phenotype (75):
- Gm36723 (predicted gene, 36723): Gm36723<em1Flv>/Gm36723<em1Flv> PMID:28930659
- Il18 (interleukin 18): Il18<tm1Khe>/Il18<tm1Khe> PMID:18573894
- Casp12 (caspase 12): Casp12<tm1Dwni>/Casp12<tm1Dwni> PMID:16625199
- Hectd3 (HECT domain E3 ubiquitin protein ligase 3): Hectd3<tm1Lex>/Hectd3<tm1Lex> PMID:29920190
- Chit1 (chitinase 1): Chit1<tm1Eli>/Chit1<tm1Eli> PMID:22826322
- Coro1a (coronin, actin binding protein 1A): Coro1a<tm1Jpie>/Coro1a<tm1Jpie> PMID:17632055
- Mmp28 (matrix metallopeptidase 28 (epilysin)): Mmp28<tm1Mani>/Mmp28<tm1Mani> PMID:19265166
- Plekhm2 (pleckstrin homology and RUN domain containing M2): Plekhm2<tm1a(EUCOMM)Wtsi>/Plekhm2<tm1a(EUCOMM)Wtsi> PMID:26268777
- Entpd7 (ectonucleoside triphosphate diphosphohydrolase 7): Entpd7<tm1Ktak>/Entpd7<tm1Ktak> PMID:23241884
- Siglec1 (sialic acid binding Ig-like lectin 1, sialoadhesin): Siglec1<tm2.1Croc>/Siglec1<tm2.1Croc> PMID:22851711
- Tlr4 (toll-like receptor 4): Tlr4<lps-hypo>/Tlr4<lps-hypo> PMID:11294571
- Ccr1 (C-C motif chemokine receptor 1): Ccr1<tm1Cge>/Ccr1<tm1Cge> PMID:11875005; Ccr1<tm1Cge>/Ccr1<tm1Cge> PMID:15557190
- Lancl2 (LanC (bacterial lantibiotic synthetase component C)-like 2): Lancl2<tm2a(KOMP)Wtsi>/Lancl2<tm2a(KOMP)Wtsi> PMID:27936058
- Mif (macrophage migration inhibitory factor (glycosylation-inhibiting factor)): Mif<tm1Dvd>/Mif<tm1Dvd> PMID:9892616
- Il1rn (interleukin 1 receptor antagonist): Il1rn<tm1Dih>/Il1rn<+> PMID:8855299; Il1rn<tm1Dih>/Il1rn<tm1Dih> PMID:8855299
- Apcs (amyloid P component, serum): Apcs<tm1Mpe>/Apcs<tm1Mpe> PMID:11121061
- Il13 (interleukin 13): Il13<tm2Anjm>/Il13<tm2Anjm> PMID:21573182
- Slc11a1 (solute carrier family 11 (proton-coupled divalent metal ion transporters), member 1): Slc11a1<r>/Slc11a1<s> PMID:7650477; Slc11a1<r>/Slc11a1<r> PMID:8757814; Slc11a1<r>/Slc11a1<r> PMID:12058254
- Tap1 (transporter 1, ATP-binding cassette, sub-family B (MDR/TAP)): Tap1<tm1Arp>/Tap1<tm1Arp> PMID:17562770
- C4b (complement C4B): C4b<tm1Crr>/C4b<tm1Crr> PMID:8524789
- Otud7b (OTU domain containing 7B): Otud7b<tm1Dgen>/Otud7b<tm1Dgen> PMID:23334419
- Il25 (interleukin 25): Il25<tm1.1Cdon>/Il25<tm1.1Cdon> PMID:25888259
- Ptprz1 (protein tyrosine phosphatase receptor type Z, polypeptide 1): Ptprz1<tm1Mno>/Ptprz1<tm1Mno> PMID:12598897
- Mmp7 (matrix metallopeptidase 7): Mmp7<tm1Lmm>/Mmp7<tm1Lmm> PMID:17923522
- Mbtps1 (membrane-bound transcription factor peptidase, site 1): Mbtps1<wrt>/Mbtps1<wrt>
- Cxcl16 (C-X-C motif chemokine ligand 16): Cxcl16<tm1Syon>/Cxcl16<tm1Syon> PMID:18056360
- Tlr5 (toll-like receptor 5): Tlr5<tm1Aki>/Tlr5<tm1Aki> PMID:16829963
- Bahd1 (bromo adjacent homology domain containing 1): Bahd1<tm1.1Ics>/Bahd1<+> PMID:21252314
- Ifnb1 (interferon beta 1, fibroblast): Ifnb1<tm1Tl>/Ifnb1<tm1Tl> PMID:21494554
- Gucy2c (guanylate cyclase 2c): Gucy2c<tm1Gar>/Gucy2c<tm1Gar> PMID:9294128
- Arhgap15 (Rho GTPase activating protein 15): Arhgap15<tm1Ehi>/Arhgap15<tm1Ehi> PMID:21551229
- Ifngr1 (interferon gamma receptor 1): Ifngr1<tm1Agt>/Ifngr1<tm1Agt> PMID:19339614
- Cyld (CYLD lysine 63 deubiquitinase): Cyld<tm1Jdgl>/Cyld<tm1Jdgl> PMID:17723219
- Itgb2 (integrin beta 2): Itgb2<tm2Bay>/Itgb2<tm2Bay> PMID:15585877
- Il27ra (interleukin 27 receptor, alpha): Il27ra<tm1Fjs>/Il27ra<tm1Fjs> PMID:15585875
- Ticam1 (TIR domain containing adaptor molecule 1): Ticam1<Lps2>/Ticam1<Lps2> PMID:12935356
- Usp15 (ubiquitin specific peptidase 15): Usp15<L749R>/Usp15<L749R> PMID:27721430
- Ccr6 (C-C motif chemokine receptor 6): Ccr6<tm1(EGFP)Irw>/Ccr6<tm1(EGFP)Irw> PMID:18258848
- Ccl3 (C-C motif chemokine ligand 3): Ccl3<tm1Unc>/Ccl3<tm1Unc> PMID:11875005
- Ccr7 (C-C motif chemokine receptor 7): Ccr7<tm1Rfor>/Ccr7<tm1Rfor> PMID:23334413
- Sdc1 (syndecan 1): Sdc1<tm1Cma>/Sdc1<tm1Cma> PMID:11333985; Sdc1<tm1Cma>/Sdc1<tm1Cma> PMID:16299282
- Adgre5 (adhesion G protein-coupled receptor E5): Adgre5<tm1Kake>/Adgre5<tm1Kake> PMID:17158902
- Xcr1 (chemokine (C motif) receptor 1): Xcr1<tm2(HBEGF/Venus)Ksho>/Xcr1<+> PMID:23670193
- Tnfsf10 (tumor necrosis factor (ligand) superfamily, member 10): Tnfsf10<tm1Mjs>/Tnfsf10<tm1Mjs> PMID:14702109
- B2m (beta-2 microglobulin): B2m<tm1Unc>/B2m<tm1Unc> PMID:17562770
- Plekha7 (pleckstrin homology domain containing A7): Plekha7<tm1.1Janc>/Plekha7<tm1.1Janc> PMID:26489655
- Pilrb1 (paired immunoglobin-like type 2 receptor beta 1): Pilrb1<tm1Pgh>/Pilrb1<tm1Pgh> PMID:20065029
- Inpp1 (inositol polyphosphate-1-phosphatase): Inpp1<tm1a(KOMP)Wtsi>/Inpp1<tm1a(KOMP)Wtsi> PMID:24652767
- Snca (synuclein, alpha): Snca<tm1Rosl>/Snca<tm1Rosl> PMID:18650345
- Irf5 (interferon regulatory factor 5): Irf5<tm1Ttg>/Irf5<tm1Ttg> PMID:15665823
- Marchf2 (membrane associated ring-CH-type finger 2): Marchf2<em1Cnu>/Marchf2<em1Cnu> PMID:32935379
- Kat14 (lysine acetyltransferase 14): Kat14<tm1a(KOMP)Wtsi>/Kat14<tm1a(KOMP)Wtsi> PMID:24652767
- Mmp9 (matrix metallopeptidase 9): Mmp9<tm1Tvu>/Mmp9<tm1Tvu> PMID:19364840
- Vtcn1 (V-set domain containing T cell activation inhibitor 1): Vtcn1<tm1Lpc>/Vtcn1<tm1Lpc> PMID:19109567
- Sulf1 (sulfatase 1): Sulf1<Gt(OST352220)Lex>/Sulf1<Gt(OST352220)Lex>
- Prf1 (perforin 1 (pore forming protein)): Prf1<tm1Tsc>/Prf1<tm1Tsc> PMID:9820556
- Ptpn6 (protein tyrosine phosphatase, non-receptor type 6): Ptpn6<m1Btlr>/Ptpn6<m1Btlr> PMID:18806225
- Ucp2 (uncoupling protein 2 (mitochondrial, proton carrier)): Ucp2<tm1Rcq>/Ucp2<tm1Rcq> PMID:11101840
- 1700016L21Rik (RIKEN cDNA 1700016L21 gene): 1700016L21Rik<Tg(Itgax-HBEGF/EGFP)57Lan>/0 PMID:23334413
- Foxn1 (forkhead box N1): Foxn1<nu>/Foxn1<nu> PMID:9820556
- Ptafr (platelet-activating factor receptor): Ptafr<tm1Tksh>/Ptafr<tm1Tksh> PMID:14767826
- Cxcl5 (C-X-C motif chemokine ligand 5): Cxcl5<tm1Gscw>/Cxcl5<tm1Gscw> PMID:20643340; Cxcl5<tm1.1Mkch>/Cxcl5<tm1.1Mkch> PMID:24509076
- Ptpn13 (protein tyrosine phosphatase, non-receptor type 13): Ptpn13<tm1Gru>/Ptpn13<tm1Gru> PMID:17306571
- Siglece (sialic acid binding Ig-like lectin E): Siglece<tm1.1(SIGLEC16)Avrk>/Siglece<tm1.1(SIGLEC16)Avrk> PMID:28100677
- Spp1 (secreted phosphoprotein 1): Spp1<Ric-r>/Spp1<+> PMID:415980
- Timp1 (tissue inhibitor of metalloproteinase 1): Timp1<tm1Pds>/Timp1<tm1Pds> PMID:15618213
- Ebag9 (estrogen receptor-binding fragment-associated gene 9): Ebag9<tm1Rehm>/Ebag9<tm1Rehm> PMID:19620783
- Tcra-J (T cell receptor alpha, joining region): Tcra-J<tm1Tgi>/Tcra-J<tm1Tgi> PMID:18056360
- Tnf (tumor necrosis factor): Tnf<tm1.2Sned>/Tnf<tm1.2Sned> PMID:15832287; Tnf<tm1Gkl>/Tnf<tm1Gkl> PMID:15832287; Tnf<tm1Ljo>/Tnf<tm1Ljo> PMID:15832287; 1 more
- Cd14 (CD14 antigen): Cd14<tm1Smg>/Cd14<tm1Smg> PMID:8612135; Cd14<tm1Smg>/Cd14<tm1Smg> PMID:11145687
- Tnfrsf1a (tumor necrosis factor receptor superfamily, member 1a): Tnfrsf1a<tm1.1Gkl>/Tnfrsf1a<tm1.1Gkl> PMID:15289505; Tnfrsf1a<tm1Mak>/Tnfrsf1a<tm1Mak> PMID:17353199; Tnfrsf1a<tm1Blt>/Tnfrsf1a<tm1Blt> PMID:9820556
- Tnfrsf1b (tumor necrosis factor receptor superfamily, member 1b): Tnfrsf1b<tm1Mwm>/Tnfrsf1b<tm1Mwm> PMID:9820556
- Plcb2 (phospholipase C, beta 2): Plcb2<tm1Dwu>/Plcb2<tm1Dwu> PMID:9223297
- Sros1 (non-coding RNA suppressor of Stat1): Sros1<em1Caox>/Sros1<em1Caox> PMID:31740800
- Dcn (decorin): Dcn<tm1Ioz>/Dcn<tm1Ioz> PMID:11285303; Dcn<tm1Ioz>/Dcn<+> PMID:11285303

Further genes annotated to more specific terms (22):
- Antxr2 (anthrax toxin receptor 2)
- Cd47 (CD47 antigen (Rh-related antigen, integrin-associated signal transducer))
- Ctsg (cathepsin G)
- Cxcr2 (C-X-C motif chemokine receptor 2)
- Elane (elastase, neutrophil expressed)
- Fcmr (Fc fragment of IgM receptor)
- Fut2b (fucosyltransferase 2B)
- Gpr108 (G protein-coupled receptor 108)
- Icam1 (intercellular adhesion molecule 1)
- Ifi35 (interferon-induced protein 35)
- Il15 (interleukin 15)
- Mycl (Mycl proto-oncogene, bHLH transcription factor)
- N4bp1 (NEDD4 binding protein 1)
- Nfkbib (nuclear factor of kappa light polypeptide gene enhancer in B cells inhibitor, beta)
- Nmi (N-myc (and STAT) interactor)
- Pglyrp2 (peptidoglycan recognition protein 2)
- Pla2g7 (phospholipase A2, group VII (platelet-activating factor acetylhydrolase, plasma))
- Rag2 (recombination activating gene 2)
- S100a9 (S100 calcium binding protein A9 (calgranulin B))
- Siglech (sialic acid binding Ig-like lectin H)
- Terf2ip (telomeric repeat binding factor 2, interacting protein)
- Tlr2 (toll-like receptor 2)

Phenotype: decreased susceptibility to bacterial infection
reduced likelihood that an organism will develop ill effects from a bacterial infection or from components of or toxins produced by bacteria
Identifier: MP:0002411
Synonyms: increased resistance to bacterial infection; reduced susceptibility to bacterial infection
Parent terms: is a decreased susceptibility to infection; is a abnormal susceptibility to bacterial infection
Child terms with annotated genes: decreased susceptibility to bacterial infection induced morbidity/mortality (43)
